Organism: Nakaseomyces glabratus CBS 138
Source: Gene Ontology annotations
Aspect: cellular component
Evidence codes: IEA electronic annotation

Genes annotated directly (2):
- CAGL0F08063g: located in, IEA
- CAGL0I02156g: located in, IEA

Further genes annotated to more specific terms (2):
CAGL0A03718g, CAGL0I08833g

GO term: clathrin-coated vesicle
A vesicle with a coat formed of clathrin connected to the membrane via one of the clathrin adaptor complexes.
Identifier: GO:0030136
Parent terms: is a coated vesicle
Child terms with annotated genes: trans-Golgi network transport vesicle (2); clathrin-coated vesicle membrane (2)
